Organism: Homo sapiens
Source: PanglaoDB
Organ: Thyroid
Germ layer: Endoderm

Canonical markers (8):
- TPO (thyroid peroxidase)
- TG (thyroglobulin)
- DIO1 (iodothyronine deiodinase 1)
- PRLR (prolactin receptor)
- SLC26A7 (solute carrier family 26 member 7)
- IYD (iodotyrosine deiodinase)
- FOXE1 (forkhead box E1)
- SLC16A11 (solute carrier family 16 member 11)

Other markers (6):
TSHR, KCNIP3, CDH16, SLC6A4, TTF1, ASGR1

Cell type: Follicular cells
